# L-glutamine catabolic process

Organism: Candidozyma auris
Source: Gene Ontology annotations
Aspect: biological process
Evidence codes: IEA electronic annotation

The chemical reactions and pathways resulting in the breakdown of L-glutamine.

Genes annotated directly (2):
- CJI97_005313: acts upstream of or within, IEA
- CJI97_002269: acts upstream of or within, IEA

Identifier: GO:0006543
Synonyms: glutamine breakdown; glutamine catabolism; glutamine degradation
Parent terms: is a L-glutamine metabolic process; is a amino acid catabolic process; is a proteinogenic amino acid catabolic process
